positive regulation of cerebral blood circulation
Mus musculus, Gene Ontology annotations

Any process that activates or increases the frequency, rate or extent of cerebral blood circulation.

Identifier: GO:0120277
Synonyms: positive regulation of cerebrum blood circulation; positive regulation of telencephalon blood circulation; up regulation of cerebral blood circulation; up-regulation of cerebral blood circulation; upregulation of cerebral blood circulation
Parent terms: is a regulation of cerebral blood circulation; is a positive regulation of blood circulation
Regulates: positively regulates cerebral blood circulation
Aspect: biological process
Evidence codes: ISO sequence orthology

Genes annotated directly (1):
- Dusp5 (dual specificity phosphatase 5): involved in, ISO
